# regulation of microtubule nucleation

Organism: Gallus gallus
Source: Gene Ontology annotations
Aspect: biological process
Evidence codes: IEA electronic annotation

Any process that modulates the rate, frequency or extent of microtubule nucleation. Microtubule nucleation is the 'de novo' formation of a microtubule, in which tubulin heterodimers form metastable oligomeric aggregates, some of which go on to support formation of a complete microtubule. Microtubule nucleation usually occurs from a specific site within a cell.

Genes annotated directly (1):
- NME7 (NME/NM23 family member 7): involved in, IEA

Further genes annotated to more specific terms (2):
- GIT1 (G protein-coupled receptor kinase interacting ArfGAP 1)
- PAK1 (p21 (RAC1) activated kinase 1)

Identifier: GO:0010968
Parent terms: is a regulation of microtubule polymerization
Regulates: regulates microtubule nucleation
Child terms with annotated genes: positive regulation of microtubule nucleation (2)
